Organism: Drosophila melanogaster
Source: FlyEnrichr library GO Biological Process GeneRIF Predicted zscore
Set type: genes predicted for the term from their co-expression with genes already linked to it

Genes (45):
- Utx (Utx histone demethylase)
- Btk (Bruton tyrosine kinase)
- psq (pipsqueak)
- hbs (hibris)
- mirr (mirror)
- Delta (delta)
- hh (hedgehog)
- TBPH (TAR DNA-binding protein-43 homolog)
- heph (hephaestus)
- S (Star)
- noc (no ocelli)
- drl (derailed)
- pod1 (pod1 coronin)
- nmo (nemo)
- Tollo (tollo)
- hid (head involution defective)
- Wnt5 (Wnt oncogene analog 5)
- shg (shotgun)
- ed (echinoid)
- trn (tartan)
- Eph (Eph receptor tyrosine kinase)
- AGO1 (Argonaute-1)
- jing (jing)
- gro (groucho)
- N (Notch)
- PDZ-GEF (PDZ domain-containing guanine nucleotide exchange factor)
- EcR (Ecdysone receptor)
- pzg (putzig)
- PlexA (Plexin A)
- chm (chameau)
- PlexB (Plexin B)
- fz (frizzled)
- Inx2 (Innexin 2)
- RhoGAPp190 (Rho GTPase activating protein p190)
- Psi (P-element somatic inhibitor)
- Inx3 (Innexin 3)
- dlp (dally-like)
- Nrg (Neuroglian)
- emc (extra macrochaetae)
- chn (charlatan)
- fj (four-jointed)
- snRNP-U1-70K (small ribonucleoprotein particle U1 subunit 70K)
- DCP2 (Decapping protein 2)
- nkd (naked cuticle)
- CtBP (C-terminal Binding Protein)

Gene list: canonical Wnt signaling pathway (GO:0060070)
